retinitis pigmentosa 91
Homo sapiens, Alliance of Genome Resources disease annotations

A retinitis pigmentosa characterized by night blindness and constriction of visual fields, with bone-spicule pigmentation, attenuation of retinal vessels, and optic disc pallor on funduscopy that has material basis in heterozygous mutation in the IMPG1 gene on chromosome 6q14.

Identifier: DOID:0061106
Synonyms: BCAMD; benign concentric annular macular dystrophy; bull's eye maculopathy; Concentric Annular Macular Dystrophy; MCDCA; RP91
Parent terms: is a autosomal dominant disease; is a retinitis pigmentosa; is a macular degeneration
Evidence codes: IAGP association of genotype and phenotype

Associated genes (2):
- ABCA4 (ATP binding cassette subfamily A member 4): implicated, IAGP PMID:18024811
- IMPG1 (interphotoreceptor matrix proteoglycan 1): implicated, IAGP
